Transcription factor: ZNF561 (zinc finger protein 561)
Species: Homo sapiens
Database: DoRothEA, low-confidence levels D and E
Confidence scale: A (highest, curated) to E (lowest, predicted from motifs or co-expression)

Confidence E, positive mode of regulation (418):
TTC9C, PIK3CB, NUP37, KBTBD6, CIAO2A, C6orf62, SP1, MMAA, CENPBD1P, CCDC90B, MRPL45, BBS7, PTCD2, ZNHIT3, UMPS, LIAS, ZNF623, MKKS, WDSUB1, ZNF16, FNTA, CRIPT, ZNF627, MRPS31, ZNF681,
MCPH1, ZNF786, KLHL9, PPP1R8, VIRMA, KLHL12, UBE2G1, CNIH1, TDP2, HMGN4, SNX6, DCLRE1C, AMZ2, DENR, STAM2, ADNP, ATP2C1, ATG3, MRM2, SYF2, PPID, SUPT20H, VPS33A, DCTN5, CPSF2,
ZZZ3, SENP8, ATG5, HNRNPU, RAD51C, LAMTOR3, NDUFAF1, TAF12, ERMP1, ZNF816, RAB22A, MIS12, VTA1, PPP1R3D, EXOC6B, TRIM69, PGBD2, NOA1, BCDIN3D, WASHC5, RNF14, METTL18, EFCAB14, VIPAS39, SLC30A5,
TFCP2, ACTR6, CYB5B, BTBD10, LYRM2, ERI2, DDX52, ZNF562, BLZF1, SMIM7, POFUT3, JRKL, CHTOP, ABITRAM, TIPRL, ZFP62, CYB561D1, MTIF2, KRCC1, ZNF616, ZKSCAN4, TIGD2, PLPBP, MTIF3, UTP14C,
MRPS22, SMARCE1, METAP1, SUCLA2, KIAA1143, ZNF770, RIMOC1, MED20, NDUFB5, TM7SF3, RALA, CMTR2, VPS35, RBM18, COIL, TMEM60, COPB1, GMPR2, HYLS1, BBS10, KDM1B, FBXO28, MFAP1, C14orf119, ACTR8,
MMADHC, CBX1, ZNF184, CRNKL1, METTL9, CCDC6, TMPO, TXNL1, SCYL3, DPH5, RMND1, MRFAP1L1, ZNF28, FBXL4, PRIM1, RAB3GAP1, HAUS1, ZNF691, FRRS1, DHFR, POGK, DCAF12, RBMX2, NMNAT1, PDCL,
STRBP, SLC39A9, ISCA2, TMEM68, PLRG1, CHMP5, SFR1, ZNF813, ZNF649, PIGP, H2AC6, RIOK2, ZNF558, MRPL39, MED18, UTP14A, SLC67A2, RAD17, GTF2E1, ZNF619, CDC23, PEX12, DFFA, FAM220A, ZNF830,
PRRC1, CLDN12, RNF20, IARS2, HOMEZ, INTS8, RPA2, EBPL, DIPK2A, PSMD5, NCAPD2, NVL, PHKB, SMG8, TSLIG2, GALK2, PCMTD2, POLH, MRPS35, ZNF860, ARSK, PPIL6, GDAP2, GCC1, AASDHPPT,
GTPBP8, NT5C2, PHF14, GID4, TSPAN31, ZFR, EFL1, EXD2, API5, RAD50, RWDD2B, TMEM254, KRT10-AS1, STAMBP, SMPDL3A, SCRN3, WIPF2, KCTD1, SREK1IP1, HACD2, RSPH3, METTL6, DBR1, PPP1R21, METTL4,
OMA1, ABRAXAS2, IPO11, BROX, TRMT5, CENPQ, RAMAC, ME2, ZNF585B, ERCC6, DCLRE1A, BRD7, CASP6, TTF1, SMG7, RALBP1, AKAP10, PANK2, SSR1, VPS41, NKAPD1, CNOT7, ZNF420, LTA4H, ZKSCAN7,
ERCC4, RAB10, PIGF, METTL14, TCAIM, WDCP, HNRNPC, HELQ, ATG4C, MED21, TCEAL8, GNAI3, RTCA, TCF20, PDS5A, MED17, TNPO3, CPSF3, IGBP1, HP1BP3, TUBGCP4, PANK1, PIGC, NAA20, FERRY3,
MRPL44, ACTL6A, AP5M1, COG4, SUGT1, GTF3C3, BTRC, SMARCAD1, UNC50, ZNF772, HPS3, DBT, INIP, ZSCAN20, LEO1, TRIM4, RFC4, ZNF845, TRNT1, CEP76, CTCF, PEX13, ABHD6, CNOT10, FAHD1,
JKAMP, TRIM32, FANCF, LZIC, C3orf38, ZNF180, TRIP11, BIRC2, USP1, MINPP1, MRPS30, C1orf50, SRD5A1, BRCC3, SNX3, FBXO8, PSMG2, MTERF1, TAOK3, ZSCAN26, MTO1, ZNF260, HIF1AN, LCMT1, RCN2,
ESCO1, PARG, GRSF1, DUSP11, MRPL30, SLC4A1AP, YIPF5, GNPAT, TMEM69, CDC40, CEP20, THAP1, THAP6, ZNF426, RBBP5, ARFIP1, LIN9, MRPL35, ZW10, NUDT21, CAPRIN1, CLNS1A, ANAPC5, TM2D2, MTNAP1,
RAP1GDS1, NUDCD2, MED7, TRMT1L, CUL3, LARP7, GTF2H1, TRAPPC8, IRAK4, EIF4G2, HPS5, CSTF1, MRPS18C, COPS5, BLMH, CYP2R1, GTF2A1, ASH2L, FIGNL1, ZBTB6, PIGV, AGGF1, GDI2, TMCO1, GOPC,
ZNF132, AASDH, MPLKIP, ABRAXAS1, AFTPH, TRIP4, DHX32, MAD2L1, MRPS33, TMEM184C, FXR1, SIKE1, ZNF2, ERLIN1, SLC35D1, ASCC3, PEX2, DNAAF2, MRPL1, BPNT1, ASF1A, CCDC121, ZBED8L, LENG1, DPY30,
RNF214, UBE4B, RMND5A, GOLPH3L, KBTBD7, PAFAH2, PALB2, IFT70B, LDAH, PPCS, TRMT10A, NCOA4, PUM2, ZNF329, TUBD1, TUT7, ZKSCAN5, TRIAP1
